Organism: Homo sapiens
Source: Harmonizome dataset HuGE Navigator Gene-Phenotype Associations
Set type: phenotype
Association: gene-phenotype associations by automated GWAS curation
Measurement: genetic association by text-mining

Genes (216):
PLA2G2F, CCL2, INTS12, EFEMP1, CD1A, PID1, SFTPD, TRAF1, CSK, FYN, MAPK10, NOS2, IL7R, ZAP70, PAK1, GSTM1, CFTR, MAPK1, SLC11A1, PTK2, TRAF3, PIK3CB, CYP3A4, CCL13, IL1B,
NR1I2, CCL11, NPNT, TLR4, EPHX1, AKT3, PLCG2, BMP6, DUOX1, PLA2G2E, ANXA11, AZU1, CXCR2, HFE, HMOX1, CXCL2, DUOX2, AKT1, CCL4, APIP, CD1C, RHOG, PLA2G4C, NOS1, PLA2G2D,
ACKR1, RAC1, NOX4, CCL23, TRAF5, PIK3R5, HLA-DRB1, CCR1, CD14, MAPK8, TNF, FGR, ACE, TRAF6, IRAK1, CYP2C8, PTK2B, CXCL10, NCF2, CCL8, ICAM1, VDR, PLCG1, CLCN2, HCK,
RAC2, TLR5, CYBB, MMP9, ABL1, MIF, CYP3A5, RHOA, WWOX, RHOC, HTR4, MUC1, NCF1, SFTPC, YES1, PLCD4, GSTP1, NRAS, NLRP3, PTCH1, DEFA4, EHF, NAT2, PIK3R1, DEFB1,
PLCB4, CCL3, HHIP, PLCD3, DUOXA1, ADGRG6, IFNG, CYBA, IL2, SRC, HLA-B, CCL1, ABCB1, MAPK11, PLCB1, NR3C1, PIK3CD, GSTM3, ADAM19, TRAF4, TLR9, IL12RB1, NFKBIE, ROCK1, CXCL14,
LYN, IRAK2, PIK3R2, CCR9, IL6, KCNJ2, BMX, ACKR3, TLR2, IL4, P2RY1, NFKBIA, MUC2, P2RY2, SERPINA1, MAPK14, ROCK2, IRAK4, IKBKB, CCL7, PLA2G4A, NOX3, CD1E, CCL26, CHUK,
MUC5B, GC, CCR6, CXCL13, CCDC97, IL10RA, PLCD1, NOS3, VCAM1, IL1RN, MBL2, CCR7, SERPINE1, CXCL8, MMP12, TIMP2, MMP1, IL10, CXCR1, PLCE1, AGER, IL17C, PIK3CA, CARD8, MUC5AC,
HLA-DQB1, MUC4, PLA2G2A, NOX1, CXCL11, PON1, CD1D, IL1A, NOX5, CYP1B1, GSTCD, LCK, IFNGR1, CCR3, CD1B, GSTT1, AKT2, PRDM11, NCF4, CCRL2, HRAS, MAPK9, CXCL3, ADRB2, PLCB2,
FAM13A, PLCB3, CHRNA3, LPO, TRAF2, CCL24, NFKBIB, PAK2, MAPK13, CDC42, IL18, PLA2G4B, TGFB1, PPT2, FPR2, PLA2G3

Set: Lung Diseases
